# PARKINSON DISEASE

Organism: Homo sapiens
Source: Enrichr library ClinVar 2025
Set type: genes associated with a disease
Resource: https://www.ncbi.nlm.nih.gov/clinvar/

Genes (32):
SNCAIP, CHCHD2, DNAJC13, PODXL, TNR, PLXNA1, LOXL3, DDOST, MAPT, GIGYF2, NR4A2, HTRA2, ORC6, PINK1, VPS35, FBXO7, TBP, DNAJB6, LRRK2, PRKN, TGM6, AUP1, PLA2G6, NDUFV2, PARK7,
EIF4G1, VPS13C, UCHL1, SFTPA2, GBA1, FGF20, SNCA
